# Familial benign neonatal epilepsy

Organism: Homo sapiens
Source: DisGeNET, all sources
Class: Disease or Syndrome

Score 0.3 or more (6):
- KCNQ2 (potassium voltage-gated channel subfamily Q member 2)
- SCN2A (sodium voltage-gated channel alpha subunit 2)
- KCNQ3 (potassium voltage-gated channel subfamily Q member 3)
- PRRT2 (proline rich transmembrane protein 2)
- ATP1A2 (ATPase Na+/K+ transporting subunit alpha 2)
- SCN8A (sodium voltage-gated channel alpha subunit 8)

Score below 0.1, mostly text-mined (13):
BFIS1 CHRNA4 LGI4 CHRNA7 CSTB EEGV1 GALE MC3R SCN1A SCN1B WASF2 EFHC1 SLC5A11

UMLS: C0220669
